Synaptic Vesicle Pathway(Homo sapiens)
Homo sapiens, Harmonizome dataset WikiPathways Pathways 2014

Link: http://www.wikipathways.org/instance/WP2267_r78595
Set type: pathway

Genes (51):
AP2A1, AP2A2, AP2B1, AP2M1, AP2S1, ATP1A2, CACNA1A, CACNA1B, CLN8, CLTA, CLTC, CLTCL1, CPLX1, CPLX2, CPLX3, DNM1, DNM1L, DNM2, DNM3, NAPA, NSF, PARK7, RAB3A, RIMS1, SLC17A6,
SLC17A7, SLC17A8, SLC18A1, SLC18A2, SLC18A3, SLC1A3, SLC22A3, SLC25A4, SLC32A1, SLC38A1, SLC6A4, SNAP25, STX1A, STX1B, STX2, STX3, STXBP1, SYN1, SYN2, SYN3, SYP, SYT1, UNC13A, UNC13B, UNC13C,
VAMP2
